# small conductance calcium-activated potassium channel activity (GO:0016286)

Organism: Homo sapiens
Source: miEAA, GO Annotations indirect mature

microRNAs (98):
hsa-miR-764, hsa-miR-4649-5p, hsa-miR-181c-3p, hsa-miR-3621, hsa-miR-26b-5p, hsa-miR-6790-3p, hsa-miR-8089, hsa-miR-501-5p, hsa-miR-30a-3p, hsa-miR-4709-5p, hsa-miR-5000-3p, hsa-miR-4635, hsa-miR-190a-3p, hsa-miR-4724-3p, hsa-miR-3613-3p, hsa-miR-4444, hsa-miR-4667-5p, hsa-miR-892c-5p, hsa-miR-508-5p, hsa-miR-3920, hsa-miR-4256, hsa-miR-3663-5p, hsa-miR-3152-3p, hsa-miR-6768-3p, hsa-miR-92a-2-5p,
hsa-miR-939-3p, hsa-miR-500b-5p, hsa-miR-6857-5p, hsa-miR-6729-5p, hsa-miR-7848-3p, hsa-miR-6864-3p, hsa-miR-421, hsa-miR-661, hsa-miR-5702, hsa-miR-1245b-3p, hsa-miR-4753-5p, hsa-miR-3942-3p, hsa-miR-1237-3p, hsa-miR-3065-3p, hsa-miR-3620-3p, hsa-miR-889-3p, hsa-miR-6867-5p, hsa-miR-4454, hsa-miR-6769b-3p, hsa-miR-4796-3p, hsa-miR-511-5p, hsa-miR-548c-3p, hsa-miR-759, hsa-miR-2681-5p, hsa-miR-378a-5p,
hsa-miR-6821-3p, hsa-miR-1306-5p, hsa-miR-4680-5p, hsa-miR-4486, hsa-miR-3182, hsa-miR-4436a, hsa-miR-6893-3p, hsa-miR-634, hsa-miR-622, hsa-miR-4723-3p, hsa-miR-6865-3p, hsa-miR-5011-5p, hsa-miR-6891-3p, hsa-miR-370-3p, hsa-miR-5193, hsa-miR-3672, hsa-miR-30e-3p, hsa-miR-1277-5p, hsa-miR-125a-3p, hsa-miR-155-5p, hsa-miR-548p, hsa-miR-6830-3p, hsa-miR-5683, hsa-miR-7703, hsa-miR-7158-3p,
hsa-miR-4450, hsa-miR-7111-3p, hsa-miR-4750-3p, hsa-miR-3934-5p, hsa-miR-4793-3p, hsa-miR-335-3p, hsa-miR-4700-5p, hsa-miR-4711-3p, hsa-miR-2053, hsa-miR-6072, hsa-miR-4797-5p, hsa-miR-362-5p, hsa-miR-6782-3p, hsa-miR-30d-3p, hsa-miR-506-5p, hsa-miR-203b-3p, hsa-miR-5586-3p, hsa-miR-3183, hsa-miR-5100, hsa-miR-6131, hsa-miR-29a-5p, hsa-miR-5003-3p, hsa-miR-873-3p
